# response to thyroid hormone

Organism: Homo sapiens
Source: Gene Ontology annotations
Aspect: biological process
Evidence codes: IEA electronic annotation; ISS sequence or structural similarity

A change in state or activity of a cell or an organism (in terms of movement, secretion, enzyme production, gene expression, etc.) as a result of a thyroid hormone stimulus.

Genes annotated directly (1):
- HPN (hepsin): involved in, ISS

Genes annotated directly: involved in, IEA (5):
F7, GBA1, HES1, SLC26A5, SLC34A1

Further genes annotated to more specific terms (14):
BRD8, CTSB, CTSH, CTSL, CTSS, GCLC, GCLM, GHSR, HSPA9, INHBB, MED1, RDX, THRB, TOMM70

Identifier: GO:0097066
Synonyms: response to thyroid hormone stimulus
Parent terms: is a response to hormone
Child terms with annotated genes: cellular response to thyroid hormone stimulus (12); response to thyroxine (5)
